Disease: chronic fatigue syndrome
Species: Caenorhabditis elegans
Database: Alliance of Genome Resources disease annotations
Description: A syndrome that involves prolonged and severe tiredness or weariness that is unrelated to exertion, is not relieved by rest and for a minimum of six months and is not directly caused by other conditions.
Identifier: DOID:8544
Synonyms: CFS; chronic fatigue and immune dysfunction syndrome; Chronic Fatigue Disorder; chronic fatigue disorders; Chronic Fatigue Fibromyalgia Syndrome; chronic fatigue-fibromyalgia syndromes
Parent terms: is a muscular disease; is a syndrome; is a neuromuscular disease; is a encephalomyelitis; is a viral infectious disease
Evidence codes: IEA electronic annotation

Associated genes (12):
- asp-1 (Aspartic protease 1): marker via orthology, IEA based on REN (Hsa)
- asp-12 (Peptidase A1 domain-containing protein): marker via orthology, IEA based on REN (Hsa)
- asp-15 (Peptidase A1 domain-containing protein): marker via orthology, IEA based on REN (Hsa)
- asp-16 (Peptidase A1 domain-containing protein): marker via orthology, IEA based on REN (Hsa)
- asp-17 (Aspartic protease 17): marker via orthology, IEA based on REN (Hsa)
- asp-18 (Peptidase A1 domain-containing protein): marker via orthology, IEA based on REN (Hsa)
- asp-3 (Aspartic protease 3): marker via orthology, IEA based on REN (Hsa)
- asp-4 (Aspartic protease 4): marker via orthology, IEA based on REN (Hsa)
- asp-5 (Peptidase A1 domain-containing protein): marker via orthology, IEA based on REN (Hsa)
- asp-7 (Peptidase A1 domain-containing protein): marker via orthology, IEA based on REN (Hsa)
- mod-5 (Transporter): marker via orthology, IEA based on SLC6A4 (Hsa) | implicated via orthology, IEA based on SLC6A4 (Hsa)
- trp-1 (Transient receptor ion channel domain-containing protein;Transient-receptor-potential-like protein): implicated via orthology, IEA based on TRPC6 (Hsa)
